ceramide de novo biosynthesis
Homo sapiens, HumanCyc, ConsensusPathDB

Genes (7):
CERS1, SPTSSA, DEGS2, KDSR, SPTLC2, SPTLC1, SPTLC3
